# superoxide anion generation

Organism: Dictyostelium discoideum
Source: Gene Ontology annotations
Aspect: biological process
Evidence codes: IBA biological aspect of ancestor; IMP mutant phenotype; ISS sequence or structural similarity

The enzymatic generation of superoxide, the superoxide anion O2- (superoxide free radical), or any compound containing this species, by a cell in response to environmental stress, thereby mediating the activation of various stress-inducible signaling pathways.

Genes annotated directly (4):
- noxB (flavocytochrome b large subunit): acts upstream of or within, IMP PMID:15950752 | involved in, IBA
- noxC (flavocytochrome b large subunit): acts upstream of or within, ISS PMID:15950752 | involved in, IBA
- sodE (superoxide dismutase): acts upstream of or within, ISS
- noxA (flavocytochrome b large subunit): involved in, IBA; ISS PMID:15950752

Identifier: GO:0042554
Synonyms: superoxide release
Parent terms: is a superoxide metabolic process
